Gene list: Kidney Tubular Necrosis, Acute
Species: Homo sapiens
Database: Harmonizome dataset CTD Gene-Disease Associations
Link: http://ctdbase.org/detail.go?type=disease&acc=MESH:D007683
Set type: disease
Association: gene-disease associations by manual literature curation
Measurement: association by literature curation

Genes (2230):
SOD2, FABP1, PPARA, POMC, TNF, IL6, HMOX1, ABCC3, SPP1, CASP3, DDIT3, CAT, ABCC2, BAX, RELA, IL1B, VEGFA, AKT1, PARP1, IL10, STAT3, ICAM1, NFKB1, IL4, JUN,
GSR, ALB, PPARG, NFKBIA, CCND1, HSPB1, GSTP1, HAVCR1, FOS, CLU, TGFB1, HSPA5, SLC22A8, SLC22A6, TIMP1, HSPA1A, BCL2, SERPINE1, ABCC4, FAS, IFNG, NOS2, MAPK1, TP53, CCL2,
NQO1, CXCL8, CYP2E1, BCL2L1, CDKN1A, SOD1, VCAM1, MAPK8, GPX2, MAPK3, AGT, PCNA, GCLC, CDH1, GADD45A, CCN2, EGR1, IL1A, CYP1A1, EDN1, VIM, COL1A1, CYP3A4, GSK3B, CXCL1,
PTGS2, CASP8, GSTM1, LCN2, IGFBP1, DUSP1, GPT, GSTT1, HIF1A, CD44, TIMP2, NR3C1, TJP1, MPO, EIF4EBP1, IGF1, CXCL2, MT1A, SNCA, CALR, ABCB1, CYCS, ATP2A2, TF, MYC,
CXCL10, IL2, ANGPTL4, CCNB2, GSTA2, XDH, CYP1B1, FN1, CYP2C9, B2M, PMAIP1, SLC2A1, ANXA5, HSPA8, CTSD, ASNS, GDF15, CTNNB1, CASP9, GCLM, COL3A1, NFE2L2, VCL, S100A9, G6PC1,
MAPK14, HSPD1, ALDH1A1, MCM7, HSPA9, CDKN1B, ACIN1, CTSB, ABCC1, PKM, NGF, SLC22A9, MKI67, CYP1A2, IGF1R, SLC10A1, JUNB, RB1, PTGS1, MAPK9, APOA1, CCNG1, CCL3, G6PD, CAPN2,
LEP, SLC22A7, CBS, ALDH2, GPNMB, DNMT1, HMGCR, KRT8, SRXN1, TXNRD1, CASP12, TFRC, CTH, NOS3, CYP3A5, ATF3, NOS1, DHFR, HSP90B1, IGFBP5, NUPR1, CRYAB, PCK1, LGALS3, ANXA3,
GPX1, SRC, TRIB3, GSTA3, TGFBR2, CDK1, BTG2, NFKBIZ, MGMT, ATF4, S100A4, SLC12A1, FGB, PRKCB, STMN1, HMGB2, ACTA2, RGN, MMP1, SLC12A3, SLC22A2, FABP4, CD36, CYBA, EGF,
MMP3, H2AX, NOX4, DNAJB9, FOSL1, APOB, UBE2C, APP, COL1A2, HSP90AA1, HPGD, STAT1, SLC7A11, HERPUD1, GGT1, MMP2, SPHK1, CDK2, RRM2, ANXA1, ABCB11, STAT6, CCNE2, GSTA4, EZR,
PGD, PPP1R15A, EDNRB, NPY, HSPA1B, IGFBP3, AK4, SLC2A2, ECH1, ERN1, NCF2, CDK4, CCNB1, CREBBP, ATP5F1B, XBP1, ANPEP, E2F1, MGLL, HGF, DHCR24, HMGCS1, CHEK1, PLK1, UNG,
TGIF1, UGT1A6, CASP6, PRKCE, CAPN1, S100A8, S100A6, AADAC, DDIT4, UCP2, TOP2A, IL5, BBC3, BAD, APOA4, APEX1, IER5, SQSTM1, CYBB, BIRC5, AIFM1, CITED2, FGA, MCM2, CP,
ACSL1, PDIA4, FKBP1B, IRS1, CCN1, HSPE1, RAD50, PGK1, CLIC4, TYMS, REN, MBP, AURKB, PPARGC1A, TUBA1A, F2R, PRLR, CD9, TK1, FLT1, INSIG1, MDM2, GPX3, AQP3, CYC1,
OAT, ABCG2, BHMT, SOD3, NDRG1, LDHB, FASN, LDLR, EEF1A1, PKLR, GJB1, SERPINH1, TNFRSF1A, MMP13, POR, SPARC, ASL, ENO1, CCND2, PSAT1, CCNE1, PPARD, JAK1, SLC7A5, MCM5,
BID, RRAD, HBEGF, ACO2, EGFR, ADRA1B, CCNA2, BNIP3, PHB1, C3, PLA2G4A, GAPDH, DUT, LAMC2, PLAT, ACHE, HSF1, ATP1A1, EPHX1, AQP2, KYAT1, MSN, ANXA2, THBS1, MTHFD2,
SLC27A2, NT5E, RPSA, IL12B, GSN, ELOVL6, RAD51AP1, RAC1, CYP4A11, FOXQ1, FASLG, PLIN2, FOXM1, HRAS, ALDOA, BMP7, CEBPB, BCL2L11, PRDX1, IFRD1, CCNF, NRP1, CFLAR, BDNF, MCM6,
KIFC1, PLSCR1, SLC22A1, STEAP1, HSP90AB1, INS, TCF19, ELF3, NME1, TNFRSF12A, DNAJB1, ASF1B, BNIP3L, CCL5, KDR, ALAS1, SLC16A1, HMGCS2, MME, PDIA3, MAOA, CD55, IL11, SLC20A1, PRKCA,
P4HA2, IKBKB, EGR2, NR1D1, OGDH, BACE1, KLF6, CRP, NR0B2, CALM1, CLDN1, SAT1, HADH, GFRA2, BUB1, CDC42, ITGA2, SP1, GSTM3, PIK3R1, CDK6, RPS6, NR2F2, ACTB, PDGFRB,
HSD17B4, CYP51A1, ATM, NR5A2, TXN2, ARRDC3, DDR1, PON1, PDGFB, S100A11, FGF1, AK3, BMP1, APOE, RGS2, OGG1, ABAT, GLUL, VLDLR, NPPA, SLC22A5, SEPTIN4, PLEKHA5, CYP27A1, GHR,
THRSP, FGF21, DECR1, EPO, POU2F1, CYP7A1, PTK2, EPHX2, NEFL, CDO1, MCL1, FADS2, GM2A, HNF4A, DAP, HELLS, XIAP, CREM, SLC1A2, DUSP6, NPHS2, GFAP, PPP3CA, AZIN1, GLDC,
FSTL1, CDC6, TXN, OCLN, NTHL1, SLC23A2, SHMT1, KPNB1, ILK, ZFAND2A, GNMT, COL18A1, LOXL1, PRDX6, SLCO1B3, DMGDH, CCND3, GLRX, LOXL2, PIGA, EIF4A1, GOT2, ACADM, EIF2AK3, LPL,
TKT, CHAC1, ACTG1, ATP8B1, TUBB, TSC22D1, PTTG1, CYB5A, CFI, ABCC6, GINS2, FMO2, BAK1, HMGB1, SLC2A3, CYP2B6, ASS1, BACH1, GSTM2, CALCA, CASP4, SOCS3, NGFR, FADS1, CTSL,
KLF5, ADAMTS1, FYN, ABCB4, UGDH, HSD17B2, PSMA1, SHCBP1, DLD, ACSL5, STXBP1, MAP2K1, FDFT1, FOXO3, F3, CYP8B1, CD68, FKBP1A, GNB1, FBLN1, CASP7, IL12A, GALM, TARS1, PDK4,
CALB1, SDF2L1, COL5A2, NR1I3, IL33R, PPP1R1B, EDN2, COL4A1, PC, NCOA3, PEBP1, NUCB2, CHDH, PSMB4, SERPINA3, CDT1, GNAI2, CPT1A, WDHD1, NUSAP1, MCM3, CKS1B, MAPKAPK2, TMSB10, TLR4,
ADD3, CASP2, CAMK2A, MARCKS, MCM4, SCARB1, CD14, PMP22, VDAC1, CSF2, PLA2G12A, ACTR3, PDCD4, UCHL1, PRKAA1, BMAL1, MVP, HSPH1, NHERF1, SLC22A4, APOA2, PTMA, APOM, LDHA, ATP1B1,
ABCB10, RELN, ALAS2, NUCLEOLIN, SLC1A4, RPS6KB1, UGT1A1, CYFIP2, ACY1, FZD4, DPYSL3, PLP2, SCD, GLUD1, SLPI, ITGB1, TNFRSF11B, TNFRSF10B, SLC25A24, CXCL12, MET, CDC20, SLC13A2, HPCAL1, PRKCD,
CD86, CASP1, ADM, ARNT, CDC25B, ATAD2, COTL1, ODC1, NR1D2, ADIPOR2, PPIA, MAT2A, ENC1, SPC25, CHUK, SDS, BIN1, ALDH18A1, EIF3A, GSTA5, CYP24A1, EPAS1, FHL2, ECI1, ATP2B1,
TGM2, PDE4B, HSPA4L, ETS2, ALDH1A2, SDC2, EXO1, VCAN, ITGA3, H6PD, CAMK2N1, HSPB6, KLF4, CEBPA, NR4A1, FOXO1, GLIPR1, TPM2, CDK7, TAC1, ATF2, CD2AP, GSTA1, SDC1, NR1I2,
MT2A, TXNIP, MGP, PSMC3, NES, CYP2C8, ABCA1, GLS, DHCR7, KIF22, BCAR3, GINS1, LMNA, PRC1, PCDH7, SLC40A1, TCEA3, FBN1, ACAT2, EIF5, TGFB2, ADA, FKBP4, MAP1LC3B, A2M,
GOT1, PBK, ENDOG, AMACR, DPYSL2, CD74, PHLDA1, IDI1, PKP4, NEDD9, DCXR, ISYNA1, ENTPD5, CEP55, SELE, MMP14, EIF2A, NCF1, TAGLN, IRF9, TXNRD2, KRT4, GPM6B, STIP1, FKBP5,
TTR, MAP2, S100A10, SMAD7, SLC19A1, TMSB4X, ZFP36L2, PNRC1, CROT, AKR1B1, BMP4, TPM1, ARHGAP26, ARC, CHKA, RACK1, DNAJB6, CALD1, RPS6KA1, NFKBIB, SULT1A1, PTEN, AK2, PA2G4, TUBA4A,
ADORA1, PRDX2, C1S, SLC3A2, PDIA6, CCL7, MAP1B, NCAPH, TRAF2, CAPG, ADK, SYT1, CD81, PRDM2, DUSP5, CA14, CAV1, DKK1, CES2, SELP, EEF1G, MAP3K12, CCN4, NCALD, SLC22A11,
RAI14, CCL20, IGF2R, TFDP1, FBXO5, ALDH7A1, PPP1R14A, EIF3C, TSHZ1, SARS1, PHGDH, RBP1, PER2, IDH1, PSMA2, FABP2, PTPRF, MAL, MAFF, CREB1, PASK, CLTB, PNPLA8, CRYM, C6,
SCNN1A, PVR, BAG3, MAP2K6, ADH4, UBE2T, MTTP, CX3CL1, NPM1, MSH2, MT3, SYT7, CHST11, MAP3K5, GAP43, NR3C2, RAD51, CSNK2A1, HNRNPAB, CUX1, PFN1, ARHGEF3, PAK2, FABP3, SLC39A14,
HSD11B2, APAF1, KRT19, DNAJA1, BUB1B, PIK3CA, COX11, IL13, TANK, PPRC1, TPI1, RND1, NAP1L1, ZFP36L1, TPX2, TACC3, KRT18, CYP7B1, KIF20A, ABCG5, DDC, GRIA3, MXD1, NEDD4L, CRY1,
SSR3, TSLP, NAV2, TFDP2, ARRDC2, CDKN3, CCNG2, UGT2B7, KIDINS220, USP36, MTPN, SEH1L, TNFSF10, SOX6, ACACA, ALDH3A2, AMPD3, CRAT, GADD45B, NPPB, SLC25A37, COX6A2, CD52, MTHFD1L, DTYMK,
UGT3A1, ACACB, CDCA8, PLOD2, DDAH1, BCAT1, RTN4, RNASE4, KEAP1, RAF1, LHB, PHLDA2, KLHL24, TUBB6, MCM10, PRKD3, KCNK1, APRT, TCF3, RPS6KA2, BAAT, GULOP, ARHGEF7, SRSF3, PTPRO,
LIN7B, LYPLAL1, IER3, NEFH, ENPP2, CKB, SLCO2B1, GPD1, TRIB1, MDH1, CYB5R3, BTG1, AKR7A3, MTOR, BIRC3, BBOX1, FXYD5, NME4, SPARCL1, NCAPD2, IL2RA, CDCA3, ECT2, TTK, GGCX,
ACOX1, POGLUT3, TCF7L2, RANBP1, LPIN1, DNAJC3, SLC1A5, ARG2, UGT1A8, ITPR1, SERPINB9, MAP2K5, HNRNPDL, IFI44, MTHFD1, IL1RN, NTN4, PLXNA3, CPSF6, PSME2, KIFAP3, LGALS1, MSMO1, ZEB1, RORA,
CYP4B1, ME1, FDPS, DPYD, TGFB1I1, RPA2, ABHD4, ZEB2, ARPC1B, KDELR3, CLDN7, PTPRK, CCNA1, APOC3, RND3, ZWINT, RACGAP1, ACSL3, EIF2S1, GSS, ALPL, SNCB, SH3BGRL3, SPTBN1, LBP,
ASPM, SYNE1, OGA, MAP4K4, CMBL, EEF2, DRD2, CBR1, RBP4, IFI30, BASP1, EIF1, ETFB, TIMELESS, SGK1, RHOB, FMO1, CGRRF1, AGPAT4, EIF1AX, PRODH2, ISOC1, BAZ2B, HNF1B, MAD2L1,
GATM, PON2, LTA, GBP2, ACTN1, CSAD, SHMT2, PGM1, FLNB, KIF11, DNAJA2, ERRFI1, ATP5MC1, NR4A2, GNAS, PLAUR, AQP9, UBC, HMMR, TCF4, SOX4, CFL1, FCHSD2, PNKD, RRAGC,
BST1, OTUD1, LAMB1, YWHAQ, INCENP, RRAS2, KLK1, HSPB8, EFNA1, GAST, KRAS, RAMP2, PDLIM1, GDA, CTSC, ANXA4, KIF2C, WEE1, NAT2, NR1H4, CHSY1, PLSCR4, CHTF18, AGTPBP1, RRAGD,
GJA1, ID2, LMNB1, PRKAR1B, CDH13, SLCO2A1, LCP1, F8, AR, IRF1, UHRF1, PLCB1, PCK2, DOCK9, EIF4G3, RFTN1, SLC16A2, GADD45G, LOX, PDLIM7, GFRA1, ATP6V1A, ENPP1, LY6E, MMP7,
SELENBP1, RXRG, PRNP, MIF, TXNL1, SLC4A4, RFC4, NPHS1, EDNRA, IHH, SMC4, TDO2, TPD52, FOXA1, RAB31, SREBF1, YBX1, AQP11, SLC44A1, ARL5B, AP1S2, MPDZ, JUND, TMPO, TPM3,
GJB2, ABCC5, HAL, GNAQ, ASPH, ESPL1, ZBTB16, CYP2A6, SKP2, FOSL2, GAS6, GTF2H5, MAPK4, GNA14, SCLY, TRA2B, RBBP7, SEMA3B, VASN, FKBP11, ANKRD1, SLC5A1, RPS19, EFEMP1, MELK,
TGFBI, IRS2, SOCS2, POLR3D, GRB10, LGALS3BP, PLK4, KATNB1, MACROD1, MAGED2, SHISA2, HAO1, TGFBR1, NFIL3, TNFSF11, CAMK2D, LAMP2, NR2F1, TNS1, TOB1, PSMC4, COQ8A, AKR1D1, CHRNA4, GSTO1,
GRN, IL6ST, FGFR3, DNAJC10, TBX21, P2RX2, TIMP3, GNAT1, EHD1, DAD1, FAT1, CDCA2, CKAP2, DCLK1, MMP12, DEPP1, AOC1, SLC16A3, SRM, CPS1, PLAU, TH, PDK1, KYNU, POLA1,
WIPI1, TNFRSF19, ANLN, MYH10, NFATC4, BAG2, AKAP13, PAQR9, TUBA1C, AARS1, ITPKA, LPP, TIMM17A, RHOBTB3, DNAJB4, DPP4, MCAM, UBE2I, HHEX, APCS, HNF1A, KNG1, CKAP4, PXMP2, STBD1,
ARHGEF2, PGM2L1, MYO1E, AMD1, H2BC4, SLC20A2, HGD, FABP5, MYH7, PSMB9, SMOX, MALAT1, HMGA2, PRSS23, OSMR, EFNB2, ANGPT1, ONECUT2, AFMID, MTMR11, TGFA, GEM, TGM1, ACADL, TNFSF9,
ADRB2, TUBB2A, TLR2, FGG, ANK2, TAX1BP3, PRICKLE1, UCK2, SLC11A2, SRPK2, MAP2K2, SCD5, HTATIP2, SLC25A4, NFIA, CYP26A1, TNC, SERPINA1, HPRT1, MICAL1, YBX3, ACLY, SLC27A5, POLE, CTPS1,
UGT1A3, LHFPL6, HEBP2, SYNCRIP, PAH, MFGE8, CD47, PPP2CA, TRIP13, IGFBP2, DLGAP5, RFC3, MAP2K3, BMP6, S1PR1, RUNX1, ITGAM, EHHADH, CADPS2, SORBS2, KNTC1, HHIP, SDHB, CSTF3, DBT,
FNDC3B, TIPIN, LATS2, NUDT4, ATP6V1B2, MYO6, SRPX, CYP39A1, SCFD1, SMAD2, CUBN, SUSD2, ELF2, SIN3A, OSGIN1, MYBL2, HNRNPA2B1, MGST1, UGT1A9, LIF, BHLHE40, CCR2, ADORA2A, FZD5, AFP,
H1-10, HLF, PRKCI, HJURP, LYN, SORD, ECHS1, RASD1, AKR1B10, G0S2, TSC22D3, FSHB, CHEK2, PFKP, LIG1, MMP10, POLE2, PGAM1, COX4I1, NFIB, HSPA4, RASL11B, UBE2D2, CMPK2, SPTLC2,
DDX21, CD151, SUCLG2, KLHL13, TAGLN3, DHTKD1, BRCA1, ARSG, PDGFRA, YWHAE, MAT1A, DRD1, DBP, FTL, PTGR1, LSS, NR1H3, JPT1, PDGFC, C1QBP, MAPK12, RABGAP1L, UBE2N, CSE1L, RIDA,
FGL1, KDM3A, CLIP1, PYGL, UPP1, ESR1, ATG3, PTPN18, PRR16, ACAT1, ACSL4, UGT2B17, PDP1, NRCAM, DAPK3, GRINA, DMAC2L, PDCD5, FLNC, PLCE1, UBE2B, TJP2, LMO7, NPR1, PCOLCE,
PPP1CB, IQGAP1, RCAN2, NLRP6, AURKA, WNT4, FEN1, C1QB, IL18, CDH2, VGF, HCK, SULT1C2, NNMT, STX3, TRPV6, VAT1, SEMA3C, ALDH9A1, SYP, CANX, AKAP12, NAPEPLD, ECE2, ANGPTL6,
MTHFD2L, CLCN7, MMP23B, ACKR5, OSBPL8, SEPTIN8, CGNL1, TRIP10, INSR, INHBA, ACTA1, HNRNPA1, FNBP1, ERBB2, PRKCH, DLC1, RPS7, NRG1, FGFR1, NREP, ATP5F1A, ALOX5AP, FOLR1, E2F8, GATA6,
AQP1, RASGRP2, APBB1IP, PMEPA1, MSRB3, RHOU, DYRK3, GYS2, LGALS8, RPL30, SFXN1, MED10, AIF1L, POLA2, TGFBR3, RYR3, LHX6, TMEM47, LEPR, KPNA2, PRDX3, FGF2, IGFBP6, KIF23, SFPQ,
SELL, ACSS2, NASP, GNA13, AGRN, SLC7A7, HEXB, MEF2A, DDIT4L, PPP2CB, ITPR3, ALAD, PLCL1, HSBP1, RGS4, MXRA7, OBSL1, ATRNL1, PHF1, FEM1C, NAPA, MSH6, HEYL, AHR, GSK3A,
NAT8, CRIP1, CRIP2, PER3, SPSB1, SLC25A5, NFKB2, CST3, SQLE, NFKBIE, EPCAM, GRK5, GPAM, ANK3, CHPT1, MYL9, PBX1, IL6R, TUBB3, IFITM3, MBNL2, ARHGDIB, PABPC1, SMC6, BEX1,
MND1, CSTF2, ASB13, GLCE, PCBD1, ACE, GPR20, CMIP, UGCG, PDHA1, SLC4A1, STAT5B, SLC22A12, GPC1, NID1, SERINC3, CAV2, PIK3R3, ATF1, MYH9, AKR1C3, CFB, BCL6, PFKFB3, STAR,
FANCL, LARGE1, GNB5, SLC25A23, DUSP9, MTFR1, CCNI, CDK14, MAGED1, GYPC, DPYS, PHLDB2, C4B, TRIM2, EMP3, ARL6IP5, ANKRD12, NIBAN1, LSP1, TAGLN2, RBPMS, MAP3K1, CENPF, HYOU1, BOK,
WFDC2, GPAT3, SPON1, ASPA, CHORDC1, PALLD, VDAC2, PSMD13, AGXT2, PITPNA, NSFL1C, RDH10, FBLIM1, PPP2R5A, PCBP1, GOLM1, CLINT1, MPZL2, GNG2, MT1X, EEF1E1, WLS, ANXA11, TAT, CEBPD,
MMP9, EIF4A2, ANP32A, PRKACB, CAST, TES, GBE1, PTPRD, SORL1, BLM, BGN, HSD11B1, PTHLH, ATF6, DNMT3B, CDC25A, PDK2, NPC2, ALG2, TLE5, EPOR, DST, PTRH1, CMTM6, ANG,
CPLX1, GNAL, CCT2, CRYZ, PRKAG2, SLC25A15, HEBP1, PSME1, GC, PIP5K1B, RPRM, TMEM45A, BAMBI, LARP6, GAS1, TNFAIP3, RUNX2, F2, PTK2B, PSMB2, ROCK2, ACOX2, AS3MT, SLC25A25, SLC27A1,
GABBR2, CAMK4, CYB5B, LAMA5, SULT1B1, CA2, GSTT2, ARHGAP9, IL1R2, NEURL2, PABPN1, COL13A1, GPC4, PRMT2, PCOLCE2, KHDRBS1, TBL1X, FRK, NEBL, PPIF, DYNLL1, CDH11, PAFAH1B1, JUP, HSD17B10,
RYR2, ITIH3, MYLK, SLC37A4, TNFAIP8, KIF20B, IFITM1, INHBE, SLC30A1, AGTR1, PPL, ADRA1D, PDE4DIP, H1-0, NPC1L1, GRIA4, PPP1R14B, SLC32A1, CTPS2, LGALS9, KCNAB1, RPS4X, HNRNPF, RNF19B, LMO4,
CSF1, RXRA, LAMB3, BTG3, MTUS1, APOC1, CSNK1A1, ACKR3, PODXL, USP2, PM20D2, DNPH1, PTPRZ1, CAPZB, GABPA, CNN2, MLLT3, RPS14, AIMP1, ALDH3A1, DCN, STK10, CREB5, CIDEB, PDXK,
GTSE1, IL13RA1, ARRB2, NPR3, SNAP25, SLC16A6, PRL, ENO2, FST, BIRC2, PCSK9, BARD1, LMCD1, PRKAA2, NINJ1, ST6GAL1, TMEM97, NMI, UBTF, SH3GLB1, GMDS, PAIP1, WDR26, RETREG1, PIPOX,
CRIM1, BNIP2, PALM2AKAP2, FRMD6, DTX4, SEPHS1, PARVA, FADD, TNFAIP6, NOX1, GRIA2, PRIM1, DNAJC11, PAWR, SMAD1, CLK1, WARS1, HADHB, SRSF1, PGF, ADORA2B, RNF126, PLEKHG1, METTL5, CYP2D6,
NIPBL, DSCC1, MYBBP1A, CALML4, ABHD3, EIF4EBP2, SLC3A1, MEF2D, EPS8L2, RNF13, HAT1, NRAS, IGF2, HPX, GRM5, PSRC1, CYP27B1, FOXA2, HTR3A, SERPING1, TSPO, KLF9, RSAD2, NDC80, SKA1,
PSMD11, USP15, HDGF, BAIAP2, NPAS2, EFEMP2, DCTPP1, EPHB2, TDRD7, NDUFS8, E2F5, LACTB2, BCKDHA, KCNK5, EXOSC8, ENAH, SEC62, PLK2, CMTM3, ULBP2, OMA1, RNF2, ARHGEF19, SLC7A1, ACADVL,
GPER1, POSTN, C1QA, UGT2B15, SLC2A4, SLC31A2, ARPP19, MPZL1, ACSM3, PLPP2, NDUFS4, SLC9A3, TAF9B, MYO5B, CDC42EP3, GAMT, EFHD2, BAIAP2L1, RPA3, IL33, MAP2K4, CA3, DUSP10, SLC6A8, INHBB,
ZMAT3, FAM13A, GIPC2, HDAC1, UGT1A10, AXL, ATIC, ACVR1C, ACOT4, ADAM10, ADAM19, RFC2, PPIC, MAP7, MAPKAPK3, PSMD8, PRRX1, ARL4C, PPP1R2, TUFT1, HEXA, FBXO9, WNK1, PPP1R1A, UPB1,
RIT1, PYCR1, AASS, CBFB, TSPAN7, RAD18, USP1, SELENOM, IPMK, LYPD6, SLC43A2, NUDT18, AGMAT, NDRG3, SNX27, MORC4, BCL3, COL11A1, HOMER1, CXCL14, HBP1, MGST2, ECE1, SMAD4, TPM4,
PRKAR2A, LYZ, PARD3, RGS10, DEK, ENDOD1, LGR4, NDUFA5, NAB1, MLLT11, CXCL16, PRKCQ, BMI1, GSTK1, FRMD4A, C1QC, TPP2, HK1, CEBPG, ARHGDIA, GUCY1A1, SCP2, LIFR, RBL1, ESYT1,
PPP1R7, ACVR1B, ZNF473, PIGK, STAM, BRIP1, GNB2, HIBADH, OGN, PAX8, DDR2, ATXN1, POLR2A, DECR2, CPEB4, DAG1, PLAC8, POLD4, CPD, KIF18A, YY1, HMGN3, ZWILCH, INA, KRT23,
GNL3, SERP1, AACS, SMOC2, COX7B, S1PR3, MYOF, PHLDA3, ABCG8, SPTAN1, FABP7, HTR6, SHC1, CCR1, COX6A1, HPD, NEK6, PGM3, S100A1, MYH11, GABARAPL1, ITPR2, RAB30, CCL11, GPX4,
PTPMT1, P2RX3, MAN2B2, EGLN3, ATG4B, BICC1, RELL1, CYP3A7, SYT13, GPR39, IL20RB, SWAP70, NEK7, APPL1, PPP1R18, RNF152, GPRASP3, MAPT, SLC51B, LBH, MAP1LC3A, CPEB2, AADAT, CD53, PTPN3,
RHBG, PLXNA2, TPMT, UBE2H, CABLES1, SLC26A4, IFITM2, MBD1, RNPEP, ARHGAP18, SLC41A2, ITGAV, OLR1, BLVRB, WNT5A, MYH6, ITGB2, SDHA, NEK2, ANXA7, NDRG2, FUBP1, ILF3, SSR1, RIGI,
SGK2, WWTR1, MARCKSL1, PZP, SON, AJUBA, ESCO2, MID1IP1, ASIC3, LRRN1, LSM5, GLOD4, PAQR7, SNRPG, TSPAN6, SEMA4G, CLDN12, SLC36A1, GPC6, HECTD2, MICALL1, CLTRN, GDF11, PACSIN3, TXNRD3,
ZMYM6, POU5F1, PTX3, SLC2A5, CYP19A1, FOSB, PTBP1, ETV4, LIMA1, DDT, TRIM16, NPPC, CDH3, CLGN, L1CAM, ORC1, PPP2R2A, NFYB, PFKFB4, ARHGAP11A, NUDT7, SMARCA2, ITGA5, ETS1, FAAH,
TAP1, AGO4, IRF7, PROS1, WT1, LCAT, SCNN1B, RNASEH2A, MAP4, CAPZA2, CST6, CNTF, GULP1, DDX5, CRELD2, EIF2S2, TRIB2, MANF, MYL3, ATP2A1, OXCT1, PSIP1, CACNA1A, UGP2, QARS,
GLS2, SLCO3A1, CGREF1, ELOVL2, EFNB1, SULT2A1, HSPA13, SCFD2, TMEM86A, TP53TG1, IL15RA, DYM, ORC6, HSPA12A, HPS1, PI4KB, LAPTM4B, MANSC1, IGSF11, PUS7, IFT57, SECISBP2, RRP12, AGA, COPA,
PCMTD2, AIMP2, PIR, ATRX, ALDH6A1, IL1R1, CREG1, ADCY7, KNSTRN, PPP3R1, PPP1CA, IQGAP2, INMT, USP14, GAB1, ABHD2, NFE2L1, MEOX2, CFD, DBI, SNAI1, GATA4, FZD3, EID1, KCNQ4,
IGSF8, MIR155, RNF125, PCMT1, CCNY, MICA, ELMO2, GFRA3, SEC61G, BCAN, LDB2, F10, PLSCR2, SESN1, FCGR2B, SEMA3E, TMEM106C, PLA2G6, RARB, HDAC3, PDGFA, NDUFV2, FANCG, LRP8, EMP2,
GART, FBP2, HSD17B11, CAVIN3, RIOK3, RHEB, PLAAT3, CBLB, SLC16A10, STK17B, TRAP1, MYO5A, CTSS, VWF, CBR3, NEFM, NCOR1, SLC1A3, GARS1, SP3, ETFA, EIF4G2, GSDME, SERPINA6, HNRNPU,
PCTP, MTURN, COL8A1, FIGNL1, DTL, FCGR2A, SYK, GDF10, RPS3, BAZ1A, SIKE1, PTGDS, PSEN1, SDC4, CCR5, STIM1, POLE4, EPHB6, NDUFA10, NCAPD3, NDEL1, ZFPM2, CAMTA1, TMX4, GTPBP1,
UBE2M, NDUFA9, PLXNB1, PLIN3, NARF, S1PR5, NHSL1, RBMS3, UBE2E2, SUGT1, CCDC6, MFNG, OSBPL10, FBP1, FBXO32, LIPC, COL2A1, PPIB, CCL19, AGO2, TSC1, NLRP3, SPRR1A, RAB14, PRKCG,
BHLHE41, PTH1R, DSC2, FADS3, CADM1
